Structure: complex columnar visual projection neuron CC1
Species: Drosophila melanogaster
Database: Alliance of Genome Resources curated wild-type expression
Description: Adult visual projection neuron with a cell body in the lateral cell body rind region (between the central brain and optic lobe) that innervates more than one neuropil domain of the optic lobe (lobula, lobula plate, medulla) and has a columnar pattern of arborization.
Identifier: FBbt:00047872
Synonyms: CC1 neuron
Parent terms: is a complex columnar visual projection neuron

Genes expressed here (1):
- Tlk (Tousled-like kinase): (adult stage, in situ reporter)
